MKN7_STOMACH
Homo sapiens, Harmonizome dataset CCLE Cell Line Proteomics

Tubular Stomach Adenocarcinoma cell line (Cancer Cell Line Encyclopedia)

Link: https://depmap.org/portal/cell_line/MKN7_STOMACH
Set type: cell line
Association: gene-cell line associations by differential expression of genes across cell lines
Measurement: protein expression by mass spectrometry

Genes (309):
CCP110 RAB38 CRACR2A DERA DIAPH2 SINHCAF GGPS1 PLAAT3 CA13 ZNF580 FAM117B PPP2R2B TNPO3 BLOC1S3 RANBP6 KNTC1 NDUFS6 ABCD1 TRIM47 GINS1 DAP STX6 ATXN3 PALMD RANBP3
CCDC106 DHPS PRUNE1 MPV17 METTL8 GGCT ARG2 EIF4EBP1 CENATAC DEPTOR JUN PLCG2 PPP2R5A GDI2 STC2 PLCB4 CDH17 PGK1 BABAM2 CHERP ARHGAP8 LRRFIP1 ATP6V1F SNRPG TRMT11
CENPI EZR SH3BP5L KLHL20 UBE2M THSD4 DYNLRB1 ACTN4 MFAP1 CELSR1 NEB NCBP1 PTK7 TRPC1 NOPCHAP1 KTI12 PLEKHA1 EYA3 PTK2B WDR47 PELP1 DYNC1LI1 DUSP3 HFE CCT6A
SGTB TUBGCP3 SMARCA5 RIC8A UACA LPGAT1 ILRUN DNAJC19 MTM1 PLCD1 PPHLN1 SP100 TOP2A HDHD2 TSPYL5 CASP6 TAF4 MUC5B AKT1 RANBP2 CLPB ARMC10 MYOF ZMYND8 F8A1
DDX52 CNPY2 CDC5L FAT3 KRT23 COL4A2 CTSD CRCP COQ8B GALNT7 HCRTR1 PWP2 ALAD CHD4 ARFGEF1 LDHD DHCR24 ZNF22 HJURP BCL10 USP13 EIF4ENIF1 ABCC5 ZSCAN26 CA1
GNS PEX19 TMEM68 CAPN7 CNOT11 C17orf75 VARS1 PIGA PI4KB CCT2 MTNAP1 VAV2 SFXN2 NOP14 SDCBP2 XPOT THEM4 MAT2B GPATCH2 MARK1 TSC22D3 ZNF512 FGFBP1 DDX20 PIN4
DIPK2A GCN1 TANGO2 WASHC2C BLVRB IRS1 TUBB2A RUVBL2 PIK3CA H2BC11 CCNY ETFA AVL9 NFKBIL1 SRPRA TACC1 RBP7 LOXL3 AK4 HSP90AA1 ARHGEF10 MAPT PROM2 BHMT ACP5
IFIT2 PPP1R8 PCSK9 PRPF40A USP54 ATG16L1 MVB12A HK1 RBM25 GATD1 DMXL1 GALNT5 PGAP6 OAS2 MAP1S RAB11FIP4 FBXL6 POLE3 STX16 FIG4 TAF15 MAN1A1 GOT1 SELENOT OSBP
ELAVL1 MRGBP RNF41 CDK5 EP400P1 LRRC47 ZNF282 PDCD5 USP7 OXNAD1 RDH14 TYMP SPRY2 TAPBPL REL NDUFV3 SLC25A6 MED11 TJP2 RNASEH2C VPS72 ARMC9 HCLS1 PLOD3 CYB5R3
EEF1D SERF2 PKM DHX16 PRPH TANK BCKDHA RIPK4 LLGL1 HEXIM2 LARP4B RRAGC BCAR1 LSM12 PES1 PHF5A CDC40 ZNF24 GRN TRIM4 TRMT61B MRPL23 MVD ACAP2 UVRAG
CBLL1 BIRC2 NIBAN1 TNS2 PRPF40B SACK1B TUSC3 GDPD3 GATAD1 MUS81 SDHA UBE2V2 RANBP9 RBFOX2 WASF2 CBX6 TEAD2 TTC5 ANKRD40 OSBPL5 LEMD2 CPEB4 LYAR MARK2 BAK1
ATP1B3 PITPNA KLHL11 KPNB1 RHOC GABPA QDPR INO80 CENPQ NUDT14 RBMX CRABP2 TUBE1 MSTO1 NBEA UBXN1 PSMB10 GPR107 AFDN RXRG RANBP1 SMG7 POLR1G ZNF410 C9orf78
PRDX4 LYZ PNPLA2 BCCIP LENG1 KLF13 GOT2 AGFG1 ACOT4
